Organism: Homo sapiens
Source: Enrichr library Rare Diseases AutoRIF Gene Lists
Set type: genes associated with a disease
Resource: https://amp.pharm.mssm.edu/geneshot/

Genes (97):
- F9 (coagulation factor IX)
- ADH7 (alcohol dehydrogenase 7 (class IV), mu or sigma polypeptide)
- RARB (retinoic acid receptor beta)
- RARG (retinoic acid receptor gamma)
- RAI2 (retinoic acid induced 2)
- LOXL4 (lysyl oxidase like 4)
- TBX3 (T-box transcription factor 3)
- NANOG (Nanog homeobox)
- TUBB3 (tubulin beta 3 class III)
- POLE (DNA polymerase epsilon, catalytic subunit)
- TARS1 (threonyl-tRNA synthetase 1)
- GDNF (glial cell derived neurotrophic factor)
- PDGFB (platelet derived growth factor subunit B)
- TBX2 (T-box transcription factor 2)
- RET (ret proto-oncogene)
- LRAT (lecithin retinol acyltransferase)
- SLC19A1 (solute carrier family 19 member 1)
- HLX (H2.0 like homeobox)
- CYP2C8 (cytochrome P450 family 2 subfamily C member 8)
- CYP26C1 (cytochrome P450 family 26 subfamily C member 1)
- CD4 (CD4 molecule)
- SP1 (Sp1 transcription factor)
- NGF (nerve growth factor)
- RARRES2 (retinoic acid receptor responder 2)
- RARRES1 (retinoic acid receptor responder 1)
- C3 (complement C3)
- FAS (Fas cell surface death receptor)
- RARA (retinoic acid receptor alpha)
- ICAM1 (intercellular adhesion molecule 1)
- CST3 (cystatin C)
- ODAM (odontogenic, ameloblast associated)
- IGF2R (insulin like growth factor 2 receptor)
- GFAP (glial fibrillary acidic protein)
- PRKN (parkin RBR E3 ubiquitin protein ligase)
- AGA (aspartylglucosaminidase)
- MAP2 (microtubule associated protein 2)
- MSI1 (musashi RNA binding protein 1)
- EFS (embryonal Fyn-associated substrate)
- KLK4 (kallikrein related peptidase 4)
- TGFB2 (transforming growth factor beta 2)
- INSL4 (insulin like 4)
- ABCG2 (ATP binding cassette subfamily G member 2 (JR blood group))
- CYP26A1 (cytochrome P450 family 26 subfamily A member 1)
- PAX1 (paired box 1)
- GSC (goosecoid homeobox)
- BCO1 (beta-carotene oxygenase 1)
- FANCE (FA complementation group E)
- VIP (vasoactive intestinal peptide)
- MAPK14 (mitogen-activated protein kinase 14)
- STRA6 (signaling receptor and transporter of retinol STRA6)
- PYY (peptide YY)
- CD44 (CD44 molecule (IN blood group))
- SHH (sonic hedgehog signaling molecule)
- RPE (ribulose-5-phosphate-3-epimerase)
- BMP4 (bone morphogenetic protein 4)
- GPC4 (glypican 4)
- CAST (calpastatin)
- ADH1C (alcohol dehydrogenase 1C (class I), gamma polypeptide)
- GAL (galanin and GMAP prepropeptide)
- F2 (coagulation factor II, thrombin)
- LPO (lactoperoxidase)
- ALDH1A2 (aldehyde dehydrogenase 1 family member A2)
- RBP4 (retinol binding protein 4)
- RARS1 (arginyl-tRNA synthetase 1)
- MSC (musculin)
- PALM (paralemmin)
- AMBN (ameloblastin)
- CYP2C9 (cytochrome P450 family 2 subfamily C member 9)
- M6PR (mannose-6-phosphate receptor, cation dependent)
- AQP3 (aquaporin 3 (Gill blood group))
- PIP (prolactin induced protein)
- AFP (alpha fetoprotein)
- POMC (proopiomelanocortin)
- RXRA (retinoid X receptor alpha)
- CYP2E1 (cytochrome P450 family 2 subfamily E member 1)
- EN2 (engrailed homeobox 2)
- RUNX2 (RUNX family transcription factor 2)
- AQP1 (aquaporin 1 (Colton blood group))
- PLAAT4 (phospholipase A and acyltransferase 4)
- CD34 (CD34 molecule)
- TNF (tumor necrosis factor)
- NKX2-1 (NK2 homeobox 1)
- CYP26B1 (cytochrome P450 family 26 subfamily B member 1)
- PAX6 (paired box 6)
- IGF1R (insulin like growth factor 1 receptor)
- HOXA3 (homeobox A3)
- AMELX (amelogenin X-linked)
- CRP (C-reactive protein)
- NR4A2 (nuclear receptor subfamily 4 group A member 2)
- EGF (epidermal growth factor)
- PML (PML nuclear body scaffold)
- ENAM (enamelin)
- KIT (KIT proto-oncogene, receptor tyrosine kinase)
- ANG (angiogenin)
- BAD (BCL2 associated agonist of cell death)
- AMTN (amelotin)
- OTX2 (orthodenticle homeobox 2)

Set: Vitamin A embryopathy
